Organism: Mus musculus
Source: Alliance of Genome Resources disease annotations
Evidence codes: IEA electronic annotation

Associated genes (85):
- Ccn1 (cellular communication network factor 1): marker via orthology, IEA based on CCN1 (Hsa)
- Sergef (secretion regulating guanine nucleotide exchange factor): marker via orthology, IEA based on SERGEF (Hsa)
- Glul (glutamate-ammonia ligase): marker via orthology, IEA based on GLUL (Hsa)
- Jak2 (Janus kinase 2): marker via orthology, IEA based on Jak2 (Rno)
- Lsm4 (LSM4 homolog, U6 small nuclear RNA and mRNA degradation associated): marker via orthology, IEA based on LSM4 (Hsa)
- Mmp9 (matrix metallopeptidase 9): marker via orthology, IEA based on MMP9 (Hsa)
- Fcgr3 (Fc receptor, IgG, low affinity III): implicated via orthology, IEA based on FCGR2A (Hsa)
- Mir155 (microRNA 155): marker via orthology, IEA based on MIR155 (Hsa)
- Casr (calcium-sensing receptor): marker via orthology, IEA based on CASR (Hsa), Casr (Rno)
- Mrpl45 (mitochondrial ribosomal protein L45): marker via orthology, IEA based on MRPL45 (Hsa)
- Dab2ip (disabled 2 interacting protein): marker via orthology, IEA based on DAB2IP (Hsa)
- Cav1 (caveolin 1, caveolae protein): marker via orthology, IEA based on Cav1 (Rno)
- Agxt2 (alanine-glyoxylate aminotransferase 2): implicated via orthology, IEA based on AGXT2 (Hsa)
- Hrg (histidine-rich glycoprotein): marker via orthology, IEA based on HRG (Hsa)
- Vim (vimentin): implicated via orthology, IEA based on VIM (Hsa)
- H19 (H19, imprinted maternally expressed transcript): marker via orthology, IEA based on H19 (Hsa)
- Stau1 (staufen double-stranded RNA binding protein 1): marker via orthology, IEA based on STAU1 (Hsa)
- Casp3 (caspase 3): marker via orthology, IEA based on Casp3 (Rno)
- Pcsk5 (proprotein convertase subtilisin/kexin type 5): marker via orthology, IEA based on PCSK5 (Hsa)
- Cd40 (CD40 antigen): marker via orthology, IEA based on Cd40 (Rno)
- Sirt1 (sirtuin 1): marker via orthology, IEA based on SIRT1 (Hsa), Sirt1 (Rno)
- Pon3 (paraoxonase 3): implicated via orthology, IEA based on PON3 (Hsa)
- Phactr1 (phosphatase and actin regulator 1): implicated via orthology, IEA based on PHACTR1 (Hsa)
- Wiz (widely-interspaced zinc finger motifs): marker via orthology, IEA based on WIZ (Hsa)
- Il18 (interleukin 18): marker via orthology, IEA based on Il18 (Rno)
- Mmp1b (matrix metallopeptidase 1b (interstitial collagenase)): implicated via orthology, IEA based on MMP1 (Hsa)
- Cd40lg (CD40 ligand): implicated via orthology, IEA based on Cd40lg (Rno) | marker via orthology, IEA based on CD40LG (Hsa), Cd40lg (Rno)
- Fgf21 (fibroblast growth factor 21): marker via orthology, IEA based on FGF21 (Hsa)
- Cpe (carboxypeptidase E): marker via orthology, IEA based on CPE (Hsa)
- Apoa1 (apolipoprotein A-I): implicated via orthology, IEA based on APOA1 (Hsa)
- Kmt2d (lysine (K)-specific methyltransferase 2D): marker via orthology, IEA based on KMT2D (Hsa)
- Bcl2 (B cell leukemia/lymphoma 2): marker via orthology, IEA based on Bcl2 (Rno)
- Pdgfd (platelet-derived growth factor, D polypeptide): marker via orthology, IEA based on PDGFD (Hsa)
- Apoe (apolipoprotein E): implicated via orthology, IEA based on APOE (Hsa), Apoe (Rno)
- Fto (FTO alpha-ketoglutarate dependent dioxygenase): implicated via orthology, IEA based on FTO (Hsa)
- Fas (Fas cell surface death receptor): marker via orthology, IEA based on Fas (Rno)
- Ager (advanced glycosylation end product-specific receptor): marker via orthology, IEA based on AGER (Hsa), Ager (Rno)
- Hnrnpc (heterogeneous nuclear ribonucleoprotein C): marker via orthology, IEA based on HNRNPC (Hsa)
- Rbp4 (retinol binding protein 4, plasma): marker via orthology, IEA based on Rbp4 (Rno); IEA based on RBP4 (Hsa)
- Ngfr (nerve growth factor receptor (TNFR superfamily, member 16)): marker via orthology, IEA based on NGFR (Hsa)
- Ucn2 (urocortin 2): marker via orthology, IEA based on UCN2 (Hsa)
- Ngf (nerve growth factor): marker via orthology, IEA based on NGF (Hsa)
- Plau (plasminogen activator, urokinase): marker via orthology, IEA based on PLAU (Hsa)
- Ikzf3 (IKAROS family zinc finger 3): implicated via orthology, IEA based on IKZF3 (Hsa)
- Ptgis (prostaglandin I2 (prostacyclin) synthase): marker via orthology, IEA based on PTGIS (Hsa)
- Hmgb1 (high mobility group box 1): marker via orthology, IEA based on Hmgb1 (Rno)
- Nr1h3 (nuclear receptor subfamily 1, group H, member 3): marker via orthology, IEA based on NR1H3 (Hsa) | implicated via orthology, IEA based on NR1H3 (Hsa)
- Nppb (natriuretic peptide type B): implicated via orthology, IEA based on NPPB (Hsa) | marker via orthology, IEA based on NPPB (Hsa)
- Hspa1a (heat shock protein family A (Hsp70) member 1A): marker via orthology, IEA based on HSPA1A (Hsa)
- Mir140 (microRNA 140): marker via orthology, IEA based on MIR140 (Hsa)
- Itlnb (intelectin b): marker via orthology, IEA based on ITLN1 (Hsa)
- Selp (selectin, platelet): marker via orthology, IEA based on Selp (Rno)
- Crp (C-reactive protein, pentraxin-related): marker via orthology, IEA based on CRP (Hsa)
- Cd36 (CD36 molecule): marker via orthology, IEA based on Cd36 (Rno)
- Itln1 (intelectin 1 (galactofuranose binding)): marker via orthology, IEA based on ITLN1 (Hsa)
- Mir146 (microRNA 146): marker via orthology, IEA based on MIR146A (Hsa)
- Ldlr (low density lipoprotein receptor): implicated via orthology, IEA based on Ldlr (Rno)
- Mir223 (microRNA 223): marker via orthology, IEA based on MIR223 (Hsa)
- Carmn (cardiac mesoderm enhancer-associated non-coding RNA): marker via orthology, IEA based on CARMN (Hsa)
- Pecam1 (platelet/endothelial cell adhesion molecule 1): marker via orthology, IEA based on PECAM1 (Hsa)
- F2 (coagulation factor II): implicated via orthology, IEA based on F2 (Rno)
- Add1 (adducin 1): implicated via orthology, IEA based on ADD1 (Hsa)
- Mmp1a (matrix metallopeptidase 1a (interstitial collagenase)): implicated via orthology, IEA based on MMP1 (Hsa)
- Pla2g7 (phospholipase A2, group VII (platelet-activating factor acetylhydrolase, plasma)): implicated via orthology, IEA based on PLA2G7 (Hsa)
- Agt (angiotensinogen): implicated via orthology, IEA based on Agt (Rno)
- Nos3 (nitric oxide synthase 3, endothelial cell): implicated via orthology, IEA based on NOS3 (Hsa)
- Stat3 (signal transducer and activator of transcription 3): marker via orthology, IEA based on Stat3 (Rno)
- Pon1 (paraoxonase 1): marker via orthology, IEA based on PON1 (Hsa) | implicated via orthology, IEA based on PON1 (Hsa)
- Grn (granulin): marker via orthology, IEA based on GRN (Hsa)
- Clu (clusterin): implicated via orthology, IEA based on CLU (Hsa), Clu (Rno)
- Ptges3 (prostaglandin E synthase 3): marker via orthology, IEA based on PTGES3 (Hsa)
- Itgam (integrin alpha M): marker via orthology, IEA based on ITGAM (Hsa)
- Csf1 (colony stimulating factor 1 (macrophage)): marker via orthology, IEA based on CSF1 (Hsa)
- Hp (haptoglobin): marker via orthology, IEA based on Hp (Rno)
- Gpx3 (glutathione peroxidase 3): marker via orthology, IEA based on GPX3 (Hsa), Gpx3 (Rno)
- Col4a2 (collagen, type IV, alpha 2): implicated via orthology, IEA based on COL4A2 (Hsa)
- Mthfr (methylenetetrahydrofolate reductase): implicated via orthology, IEA based on MTHFR (Hsa)
- Ubr1 (ubiquitin protein ligase E3 component n-recognin 1): marker via orthology, IEA based on UBR1 (Hsa)
- Adipoq (adiponectin, C1Q and collagen domain containing): implicated via orthology, IEA based on ADIPOQ (Hsa)
- Pltp (phospholipid transfer protein): marker via orthology, IEA based on PLTP (Hsa)
- Ccnd1 (cyclin D1): marker via orthology, IEA based on Ccnd1 (Rno)
- Hspa1b (heat shock protein family A (Hsp70) member 1B): implicated via orthology, IEA based on HSPA1B (Hsa)
- Mmp2 (matrix metallopeptidase 2): marker via orthology, IEA based on Mmp2 (Rno)
- Nono (non-POU-domain-containing, octamer binding protein): marker via orthology, IEA based on NONO (Hsa)
- Fcgr2b (Fc receptor, IgG, low affinity IIb): implicated via orthology, IEA based on FCGR2A (Hsa)

Further genes annotated to more specific terms (18):
Abca1, B2m, Capn1, Edn1, Icam1, Il33, Kalrn, Myocd, Npy, Npy1r, Npy2r, Npy5r, P2ry12, Ppbp, Sele, Serpine1, Trpa1, Vcam1

Disease: atherosclerosis
An arteriosclerotic cardiovascular disease that is characterized by the build-up of fatty material and calcium deposition in the arterial wall resulting in partial or complete occlusion of the arterial lumen. Disease is located within the tunica intima of large and small arteries.
Identifier: DOID:1936
Synonyms: ALP; Atherogenesis; ATHEROGENIC LIPOPROTEIN PHENOTYPE; ATHS
Parent terms: is a arteriosclerotic cardiovascular disease
Child terms with annotated genes: peripheral artery disease (12); aortic atherosclerosis (11); cerebral atherosclerosis (1)
